# Wilms Tumor 2

Organism: Homo sapiens
Source: Rat Genome Database disease ontology annotations
Evidence codes: IAGP association of genotype and phenotype

Genes annotated directly (1):
- H19 (H19 imprinted maternally expressed transcript): IAGP from OMIM

Identifier: DOID:9008576
Synonyms: familial Wilms tumor 2; WT2
Parent terms: is a hereditary Wilms' tumor
